# regulation of cell cycle

Organism: Homo sapiens
Source: Gene Ontology annotations
Aspect: biological process
Further genes annotated only to more specific terms: 812
Evidence codes: IBA biological aspect of ancestor; IDA direct assay; IEA electronic annotation; IGI genetic interaction; IMP mutant phenotype; ISS sequence or structural similarity; NAS non-traceable author statement; TAS traceable author statement

Any process that modulates the rate or extent of progression through the cell cycle.

Genes annotated directly (166):
- ABL1: involved in, TAS (occurs in nucleus) PMID:24522549
- ACTB: involved in, IMP PMID:27153538
- ACTL6A: involved in, IMP PMID:26340092; IMP PMID:27153538
- ACTR5: involved in, IMP PMID:26340092
- ACTR8: involved in, IMP PMID:26340092
- ADARB1: involved in, IDA PMID:18178553
- AKT2: involved in, TAS PMID:21432781
- ATM: involved in, IMP PMID:15149599
- BAP1: involved in, IMP PMID:19188440
- BARD1: involved in, NAS PMID:15632137
- BEX2: involved in, IDA PMID:19711341
- BIRC2: involved in, IDA PMID:15665297; NAS PMID:19153467; IBA
- BOP1: involved in, IMP PMID:16043514
- BRCA1: acts upstream of, IDA PMID:21102443
- BRD8: involved in, IMP PMID:27153538
- BTG4: involved in, TAS PMID:10995567
- CCNF: involved in, IDA PMID:25557911
- CCNL1: involved in, NAS PMID:2217177
- CCNL2: involved in, NAS PMID:2217177
- CDK11A: involved in, NAS PMID:2217177; IEA
- CDK11B: involved in, NAS PMID:2217177; IEA
- CDK4: involved in, IDA PMID:19124461
- CDK5: involved in, TAS PMID:21473899; IEA
- CDK6: involved in, TAS PMID:16294322
- CDK7: involved in, TAS PMID:15876871; IBA
- CDK9: involved in, IDA PMID:20930849
- CDKN1A (cyclin dependent kinase inhibitor 1A): involved in, IDA PMID:15149599; IMP PMID:26102367; IEA; ISS (part of negative regulation of cardiac muscle tissue regeneration; occurs in cardiac ventricle) PMID:24380855
- CDKN1B: involved in, IMP PMID:12093740; IEA; ISS (part of negative regulation of cardiac muscle tissue regeneration; occurs in cardiac ventricle) PMID:24380855
- CDKN2A: involved in, IDA PMID:15149599; IMP PMID:16243918; IDA PMID:8259215; IDA PMID:9529249; 1 more
- CDKN3: acts upstream of or within, IDA PMID:8242750 | involved in, TAS PMID:8242750
- CEBPA: involved in, TAS (has input CDK2; has input CDK4) PMID:14685163
- CTBP1: involved in, IMP PMID:21102443
- CUL1: involved in, NAS PMID:33234069
- DAB2IP: involved in, IDA PMID:19903888
- DIABLO: involved in, NAS PMID:19153467
- DMAP1: involved in, IMP PMID:27153538
- DR1: involved in, IMP PMID:19103755; IEA
- DTL: involved in, IMP PMID:17085480
- E4F1: involved in, TAS PMID:14645522
- EIF4G2: involved in, TAS PMID:9032289
- EP400: involved in, IMP PMID:27153538
- EPC1: involved in, IMP PMID:27153538
- EPC2: involved in, IMP PMID:27153538
- ESX1: involved in, IDA PMID:15235584
- FASTKD4: involved in, TAS PMID:9383053
- FBXL12: involved in, NAS PMID:33234069
- FOXE3: involved in, IMP PMID:22527307
- FOXM1: acts upstream of, IMP PMID:19696738
- FYRD1: acts upstream of, IMP PMID:17110379 | involved in, IBA
- FZD9: involved in, IMP PMID:27509850
- GADD45A: involved in, TAS PMID:10747892; IEA; IBA
- GADD45B: involved in, IEA; IBA
- GADD45G: involved in, IEA; IBA
- GPER1: involved in, ISS; IBA; IEA
- GRK5: involved in, IMP PMID:22099983
- HBP1: involved in, NAS PMID:9030690
- HIPK2 (homeodomain interacting protein kinase 2): involved in, TAS PMID:18974774
- HRAS: acts upstream of, IDA PMID:9054499
- HSP90AB1: involved in, IMP PMID:22843495
- IFNW1: involved in, TAS PMID:10835682
- ING3 (inhibitor of growth family member 3): involved in, IMP PMID:27153538
- ING4: involved in, IDA PMID:16387653
- ING5: involved in, IDA PMID:16387653
- INHA: involved in, TAS PMID:12456957; IDA PMID:9032295
- INO80: involved in, IMP PMID:26340092
- INO80B: involved in, IMP PMID:26340092
- INO80C: involved in, IMP PMID:26340092
- INO80D: involved in, IMP PMID:26340092
- INO80E: involved in, IMP PMID:26340092
- INSM1: involved in, IDA PMID:19124461
- IRF1: involved in, TAS PMID:11846974; IDA PMID:22200613
- JADE1 (jade family PHD finger 1): involved in, IDA PMID:16387653; IEA
- JADE2: involved in, IDA PMID:16387653; IEA
- JADE3: involved in, IDA PMID:16387653; IEA
- KAT14: involved in, IMP PMID:19103755; IEA
- KAT2A: involved in, IMP PMID:19103755
- KAT2B: involved in, TAS PMID:8684459
- KAT5: involved in, IMP PMID:27153538
- KAT7: involved in, IDA PMID:16387653
- KHDRBS1: involved in, IMP PMID:36537190
- KIF20B: involved in, NAS PMID:11470801
- L3MBTL1: involved in, NAS PMID:15566354
- LEP: involved in, IDA PMID:17344214; IEA
- MADD: involved in, IMP PMID:14735464
- MAP2K6: involved in, TAS PMID:10848581
- MAPK12: involved in, TAS PMID:10848581
- MASTL (microtubule associated serine/threonine kinase like): involved in, IMP PMID:20818157
- MBIP: involved in, IMP PMID:19103755; IEA
- MBTD1: involved in, IMP PMID:27153538
- MCRS1: involved in, IMP PMID:26340092
- MDM2: acts upstream of, IDA PMID:9529249 | involved in, IEA
- MEAF6: involved in, IDA PMID:16387653; IMP PMID:27153538
- MECOM: involved in, IDA PMID:11568182
- MIR200B: involved in, ISS (occurs in cardiac muscle cell)
- MIR34A: involved in, ISS (occurs in embryonic stem cell; happens during smooth muscle cell differentiation)
- MORF4L1: involved in, IMP PMID:27153538
- MORF4L2: involved in, IMP PMID:27153538
- MRFAP1L2: involved in, IDA PMID:24248101
- MRGBP: involved in, IMP PMID:27153538
- MX2: involved in, IMP PMID:15184662
- NBN (nibrin): involved in, TAS PMID:9590181
- NF2: involved in, IMP PMID:21167305
- NFRKB: involved in, IMP PMID:26340092
- NOP53: involved in, IMP PMID:21167305
- NUPR2: involved in, IDA PMID:25899918
- OVOL2: involved in, IMP PMID:19700410
- PCLAF: involved in, IMP PMID:21628590; IEA
- PES1: involved in, IMP PMID:16738141
- PGCKA1: involved in, IMP PMID:36882524
- PLAGL1: involved in, TAS PMID:9184226
- PML: involved in, IDA PMID:12773567; IDA PMID:9583681
- POU4F1: acts upstream of negative effect, ISS PMID:18421303 | involved in, ISS; IEA
- PPM1G: involved in, TAS PMID:9271424; IEA
- PPP1R15A: involved in, TAS PMID:9153226
- PPP1R9B: involved in, TAS PMID:11278317
- PPP2R3B: involved in, TAS PMID:10629059
- PRCC: involved in, IDA PMID:11717438
- PRDM11: involved in, IMP PMID:25499759
- PRKAG1: involved in, TAS; IEA
- PRKAG2: involved in, TAS; IEA
- PRKAG3: involved in, TAS; IEA
- PRR11: involved in, IDA PMID:23246489
- PTEN: involved in, IBA; IEA
- PUM1: involved in, IDA PMID:20818387
- RACK1 (receptor for activated C kinase 1): involved in, IDA PMID:9584165
- RASSF1: involved in, IDA PMID:18566590
- RB1: involved in, TAS PMID:19149898; IEA
- RBM38: involved in, IDA PMID:17050675
- RBX1: involved in, NAS PMID:33234069
- RIPOR2: involved in, IMP PMID:27556504
- RNF112: involved in, IDA PMID:28684796
- RNF123: involved in, NAS PMID:16227581
- RPRM: involved in, TAS PMID:10930422
- RUVBL1: involved in, IMP PMID:26340092; IMP PMID:27153538
- RUVBL2: involved in, IMP PMID:26340092; IMP PMID:27153538
- SGF29: involved in, IMP PMID:19103755; IEA
- SIRT2 (sirtuin 2): involved in, IMP PMID:17726514
- SKP1 (S-phase kinase associated protein 1): involved in, NAS PMID:33234069
- SMIM22: involved in, IMP PMID:29765154
- SON: acts upstream of, IMP PMID:21504830
- STAT3: involved in, IDA PMID:17344214
- TADA2A: involved in, IMP PMID:19103755; IEA
- TADA3: involved in, IMP PMID:19103755; IEA
- TARDBP: involved in, IMP PMID:18305152
- TFPT: involved in, IMP PMID:26340092
- TGFBR1: involved in, TAS PMID:9759503
- TP53: acts upstream of, ISS (occurs in epithelial cell of small intestine) PMID:30514107 | involved in, IGI with UniProtKB:P17208 PMID:12203124; IGI with UniProtKB:P17208 PMID:12433990; IDA PMID:15149599; IMP PMID:7958916
- TP53INP1 (tumor protein p53 inducible nuclear protein 1): involved in, TAS PMID:22421968
- TP73: acts upstream of negative effect, IDA PMID:18421303
- TRRAP: involved in, IMP PMID:27153538
- TXLNG: involved in, ISS; IBA; IEA
- UBAC1: involved in, NAS PMID:16227581
- UCHL5: involved in, IMP PMID:26340092
- UHMK1: involved in, IMP PMID:12093740
- UHRF2: involved in, TAS PMID:14741369; IDA PMID:15178429
- VPS72: involved in, IMP PMID:27153538
- WDR12: involved in, IMP PMID:16043514
- WDR5: involved in, IMP PMID:19103755; IEA
- YEATS2: involved in, IMP PMID:19103755; IEA
- YEATS4: involved in, IMP PMID:27153538
- YY1: involved in, IMP PMID:26340092
- YY1AP1: involved in, IDA PMID:17541814; IMP PMID:27939641
- ZBTB49: involved in, IDA PMID:25245946
- ZNF268 (zinc finger protein 268): involved in, IMP PMID:23091055
- ZNF703: involved in, IDA PMID:21328542
- ZZZ3: involved in, IMP PMID:19103755; IEA

Genes annotated directly: involved in, ISS (5):
BMAL1, NANOS3, PER2, PKD1, PKD2

Genes annotated directly: involved in, IEA (33):
- USP16 (ubiquitin specific peptidase 16)
- CDKL4 (cyclin dependent kinase like 4)
- CDKN1C (cyclin dependent kinase inhibitor 1C)
- CDK3 (cyclin dependent kinase 3)
- CDK18 (cyclin dependent kinase 18)
- TFDP3 (transcription factor Dp family member 3)
- TFDP1 (transcription factor Dp-1)
- CDK14 (cyclin dependent kinase 14)
- CDKL3 (cyclin dependent kinase like 3)
- MOK (MOK protein kinase)
- GAS1 (growth arrest specific 1)
- CCNK (cyclin K)
- CDKL2 (cyclin dependent kinase like 2)
- CDK8 (cyclin dependent kinase 8)
- CDK16 (cyclin dependent kinase 16)
- RBL2 (RB transcriptional corepressor like 2)
- CDK13 (cyclin dependent kinase 13)
- VRK3 (VRK serine/threonine kinase 3)
- CDKL5 (cyclin dependent kinase like 5)
- CDK15 (cyclin dependent kinase 15)
- MDM4 (MDM4 regulator of p53)
- CDK17 (cyclin dependent kinase 17)
- CDK19 (cyclin dependent kinase 19)
- CDK12 (cyclin dependent kinase 12)
- RGCC (regulator of cell cycle)
- CDKL1 (cyclin dependent kinase like 1)
- CABLES2 (Cdk5 and Abl enzyme substrate 2)
- DOT1L (DOT1 like histone lysine methyltransferase)
- CDKN2C (cyclin dependent kinase inhibitor 2C)
- TFDP2 (transcription factor Dp-2)
- RBL1 (RB transcriptional corepressor like 1)
- CABLES1 (Cdk5 and Abl enzyme substrate 1)
- CDK20 (cyclin dependent kinase 20)

Genes annotated directly: involved in, IBA (13):
JUND, JUNB, XIAP, CSNK2A1, BIRC3, LIN9, TSC1, JUN, TSC2, BIRC8, CSNK2A3, COPS5, BIRC7

Genes annotated directly: involved in, ISS; IEA (8):
- FAP (fibroblast activation protein alpha)
- MYOG (myogenin)
- PRKACA (protein kinase cAMP-activated catalytic subunit alpha)
- PTPRC (protein tyrosine phosphatase receptor type C)
- FIGNL1 (fidgetin like 1)
- PHACTR4 (phosphatase and actin regulator 4)
- EVI2B (ecotropic viral integration site 2B)
- TRNP1 (TMF1 regulated nuclear protein 1)

Genes annotated directly: involved in, TAS (4):
- PPM1A (protein phosphatase, Mg2+/Mn2+ dependent 1A)
- RHEB (Ras homolog, mTORC1 binding)
- STK11 (serine/threonine kinase 11)
- PLK1 (polo like kinase 1)

Shown not to apply (1):
- RBM38 : involved in, IDA PMID:17050675

Complexes and other annotated entities (48):
- BIRC2-DIABLO apoptosis modulator complex: involved in, NAS PMID:19153467
- CKM complex variant 1: involved in, IEA
- Cyclin A1-CDK1 complex: involved in, IEA
- Cyclin A2-CDK1 complex: involved in, IEA
- Cyclin A2-CDK2 complex: involved in, IEA
- Cyclin B1-CDK1 complex: involved in, IEA
- Cyclin C-CDK3 complex: involved in, IEA
- Cyclin C-CDK8 complex: involved in, IEA
- Cyclin D1-CDK4 complex: involved in, IEA
- Cyclin D1-CDK6 complex: involved in, IEA
- Cyclin D2-CDK4 complex: involved in, IEA
- Cyclin D3-CDK4 complex: involved in, IEA
- Cyclin D3-CDK6 complex: involved in, IEA
- Cyclin E1-CDK2 complex: involved in, IEA
- Cyclin K-CDK12 complex: involved in, IEA
- Cyclin K-CDK13 complex: involved in, IEA
- Cyclin L1-CDK11A(p110) complex: involved in, IEA
- Cyclin L1-CDK11A(p58) complex: involved in, NAS PMID:2217177
- Cyclin L1-CDK11B(p110) complex: involved in, IEA
- Cyclin L1-CDK11B(p58) complex: involved in, NAS PMID:2217177
- Cyclin L2-CDK11A(p110) complex: involved in, IEA
- Cyclin L2-CDK11A(p58) complex: involved in, NAS PMID:2217177
- Cyclin L2-CDK11B(p110) complex: involved in, IEA
- Cyclin L2-CDK11B(p58) complex: involved in, NAS PMID:2217177
- Cyclin Y-CDK14 complex: involved in, IEA
- Cyclin Y-CDK16 complex: involved in, IEA
- Cyclin-dependent protein kinase 5 holoenzyme complex, p25 variant: involved in, IEA
- Cyclin-dependent protein kinase 5 holoenzyme complex, p35 variant: involved in, IEA
- GCN5-containing ATAC complex: involved in, IMP PMID:19103755
- General transcription factor TFIIH complex: involved in, IEA
- HBO1-4.1 histone acetyltransferase complex: involved in, IDA PMID:16387653
- HBO1-4.2 histone acetyltransferase complex: involved in, IDA PMID:16387653
- HBO1-4.3 histone acetyltransferase complex: involved in, IDA PMID:16387653
- HBO1-5.1 histone acetyltransferase complex: involved in, IDA PMID:16387653
- HBO1-5.2 histone acetyltransferase complex: involved in, IDA PMID:16387653
- HBO1-5.3 histone acetyltransferase complex: involved in, IDA PMID:16387653
- HSALNT0033823: involved in, IEA
- HSALNT0033827: involved in, IEA
- HSALNT0303500: involved in, IEA
- INO80 chromatin remodeling complex: involved in, IMP PMID:26340092
- KPC E3 ubiquitin ligase complex: involved in, NAS PMID:16227581
- novel transcript: involved in, IEA
- NuA4 histone acetyltransferase complex: involved in, IMP PMID:27153538
- Positive transcription elongation factor B, CDK9-cyclinT1 complex: involved in, IEA
- Positive transcription elongation factor B, CDK9-cyclinT2a complex: involved in, IEA
- Positive transcription elongation factor B, CDK9-cyclinT2b complex: involved in, IEA
- SCF E3 ubiquitin ligase complex, FBXL12 variant: involved in, NAS PMID:33234069
- sRNA (ENSG00000277764.1): involved in, IEA

Identifier: GO:0051726
Synonyms: cell cycle modulation; cell cycle regulation; control of cell cycle progression; modulation of cell cycle progression; regulation of cell cycle progression; regulation of progression through cell cycle
Parent terms: is a regulation of cellular process
Regulates: regulates cell cycle
Child terms with annotated genes: regulation of mitotic cell cycle (488); regulation of cell cycle process (732); negative regulation of cell cycle (347); positive regulation of cell cycle (309); regulation of meiotic cell cycle (57)
